Organism: Homo sapiens
Source: Harmonizome dataset CCLE Cell Line Proteomics
Set type: cell line
Association: gene-cell line associations by differential expression of genes across cell lines
Measurement: protein expression by mass spectrometry

Genes (330):
MEMO1, SERPINB2, REEP6, BEND3, FGFR1OP2, TNRC18P2, PTK2B, C1GALT1C1, C18ORF21, MRS2, MATN2, LOX, CP, ISCU, LRRC8E, PIEZO2, ZNHIT3, OSBPL9, ITIH2, TRIM38, TRIR, CCDC88B, NDUFAF2, ZNF629, MCL1,
ERGIC3, NOA1, ZNF507, ENTPD6, BTN3A3, NOS1AP, GRWD1, ULK3, COX7A2L, HLA-B, RPLP2, DCP1A, CCDC8, YIPF4, ZFTRAF1, PSIP1, DNAJA3, BCAT1, ATP6V1A, EIF4B, TMEM181, FOLR1, MYADM, LTF, HEATR5A,
SCN11A, SRP54, NOL3, ERCC8, MED26, RSPRY1, ARAP3, SETMAR, CDC50B, PACC1, ZNF532, LMNB1, MED17, ACTL6A, RABEP1, NUDT21, PLA2G12A, UGT1A6, GSKIP, KTI12, MALT1, MRNIP, NKIRAS2, TOM1, SUPT5H,
PEX5, FARSB, TUBB4A, DUSP23, CYP2S1, CDC42EP2, HNRNPL, RCOR2, ZCCHC3, EDRF1, EPHB3, ERLEC1, ACSL4, SYNPO2, E2F6, SETD5, NUDC, C19orf33, EHF, CLDN3, RAP1B, TMCC3, CUL4B, ORC6, GLRX3,
CAMKK1, CNNM4, PLEK2, EVI2B, NAA15, PRKCZ, RCE1, RPL5, CXorf38, TALDO1, TCEAL1, PSMB5, SUDS3, COPG2, HCFC2, APAF1, OTUD3, OIP5, RABEP2, PUS7L, DVL1, GPT2, CARD8, TMEM14C, FAM133A,
DYRK1A, MSRB2, EVL, REXO4, TMUB2, PLEKHA6, FUBP3, ATP12A, CCDC85C, RPS6KC1, CT45A1, RAVER1, ASB9, PABPC1, XPNPEP1, MTNAP1, CCDC71L, SLC9A8, BLZF1, GTF2I, YJU2, IQCB1, SMUG1, MGAM, SNCG,
LDLR, ANAPC5, CYTH1, NUP214, ARHGAP32, ETS1, SF3A2, FERMT1, GRPEL2, MGMT, SEC61A1, PLPP6, MIS18A, GPRC5A, LMNB2, NEGR1, SNAPIN, MRPL50, FBN2, WAC, ERO1B, SPPL2A, IMPDH2, RPS16, TTC38,
FAM177A1, SENP5, RUVBL1, SIPA1L3, FBXO3, PLEKHA4, RPL12, AHSG, HCRT, PRUNE1, C19orf12, ACAD10, DNAAF10, TRMT6, TYK2, PPP1R16A, PHF5A, YWHAH, HMGCL, USP3, SLC25A1, SMARCE1, PRR12, CRTAP, PRP4K,
TAF5L, OTULINL, TMEM237, SPC24, NUFIP2, MED6, N4BP2, PRDM2, TMEM94, PIGA, TXNDC12, ATP1A3, CYLD, COP1, DCAF8L2, GLUD1, RAPGEF2, COX5A, CNBP, TXNDC15, POLR2G, E2F4, UBA3, PPM1G, PAIP1,
SENP6, RAD54L2, HACD2, NDEL1, DNAJB9, ZBTB33, MRPL2, PIF1, GEMIN5, CAVIN2, NFATC2IP, GIT2, RMDN2, LGMN, GOLGA5, XPNPEP3, CENPI, CCNL2, APOH, COL12A1, CENPF, ZNF177, COPS7B, GBF1, TAB3,
MANF, MRPL14, BTBD2, ADAM15, LIAS, RNF113A, H1-4, NAAA, IDH3A, GSTZ1, SNX15, TIA1, TCEA3, MPDU1, PUS10, GSTT2, TPST1, HPCAL4, TUSC1, OMA1, TIPIN, ARFIP1, RGL2, IFT122, PCBP2,
BAK1, SH3D19, LPGAT1, RMI1, C1GALT1, STARD7, JUNB, MRM1, TP53BP1, UNC45A, GPANK1, DDX52, CD46, EP300, FAIM, CRMP1, UBA6, SPTBN2, AXIN1, MED15, C2CD2L, PPIE, DHRS4L1, BSCL2, MIA3,
IGF2BP3, GTF2H3, MRPL51, MAP3K20, LSM14B, ZDHHC18, DCAF11, ITGA2B, MYD88, AGRN, PHF12, NACC2, RAD50, TMEM38B, MCCC2, EML5, COBL, RFFL, BLOC1S3, DEPTOR, PLEKHA5, UBE2C, ZNF281, POLR1F, ARHGEF1,
IDH2, STEAP2, OGFR, UBQLN2, PIK3R2

Gene list: WM1799_SKIN
Melanoma cell line (Cancer Cell Line Encyclopedia)
Link: https://depmap.org/portal/cell_line/WM1799_SKIN
